# spermatogenic failure 73

Organism: Homo sapiens
Source: Rat Genome Database disease ontology annotations
Evidence codes: IAGP association of genotype and phenotype

A spermatogenic failure characterized by nonobstructive azoospermia due to meiotic arrest that has material basis in homozygous or compound heterozygous mutation in the MOV10L1 gene on chromosome 22q13.33.

Genes annotated directly (1):
- MOV10L1 (Mov10 like RNA helicase 1): IAGP from OMIM; IAGP from ClinVar PMID:25741868

Identifier: DOID:0070572
Synonyms: SPGF73
Parent terms: is a autosomal recessive disease; is a spermatogenic failure
